Organism: Homo sapiens
Source: Enrichr library Jensen COMPARTMENTS
Set type: proteins located in a subcellular compartment
Resource: http://compartments.jensenlab.org/

Genes (23):
GGA3, SYNRG, SGIP1, AP2M1, AFTPH, AP3B1, AP2S1, AP1M2, AP4B1, AP2B1, AP3M1, AP4M1, EPS15, AP2A1, AP1S1, AP2A2, GGA2, SLC18A3, AP1G2, AP3M2, AP1M1, AP1G1, AP1B1

Set: Clathrin adaptor complex
